# Gowers sign

Organism: Homo sapiens
Source: DisGeNET, all sources
Class: Finding

Score 0.1 to 0.3 (54):
- ACTA1 (actin alpha 1, skeletal muscle)
- BIN1 (bridging integrator 1)
- ASAH1 (N-acylsphingosine amidohydrolase 1)
- CFL2 (cofilin 2)
- CHKB (choline kinase beta)
- CHRNA1 (cholinergic receptor nicotinic alpha 1 subunit)
- CHRNE (cholinergic receptor nicotinic epsilon subunit)
- COL6A1 (collagen type VI alpha 1 chain)
- DAG1 (dystroglycan 1)
- DMD (dystrophin)
- DNA2 (DNA replication helicase/nuclease 2)
- DPAGT1 (dolichyl-phosphate N-acetylglucosaminephosphotransferase 1)
- FKTN (fukutin)
- GFPT1 (glutamine--fructose-6-phosphate transaminase 1)
- LAMA2 (laminin subunit alpha 2)
- MUSK (muscle associated receptor tyrosine kinase)
- PLEC (plectin)
- RAPSN (receptor associated protein of the synapse)
- RYR1 (ryanodine receptor 1)
- SGCA (sarcoglycan alpha)
- SGCB (sarcoglycan beta)
- SGCD (sarcoglycan delta)
- SGCG (sarcoglycan gamma)
- TK2 (thymidine kinase 2)
- TPM2 (tropomyosin 2)
- TPM3 (tropomyosin 3)
- TTN (titin)
- DNAJB6 (DnaJ heat shock protein family (Hsp40) member B6)
- SPEG (striated muscle enriched protein kinase)
- POMT1 (protein O-mannosyltransferase 1)
- TRIM32 (tripartite motif containing 32)
- BICD2 (BICD cargo adaptor 2)
- SYNE1 (spectrin repeat containing nuclear envelope protein 1)
- HSPB8 (heat shock protein family B (small) member 8)
- GMPPB (GDP-mannose pyrophosphorylase B)
- PNPLA8 (patatin like domain 8, phospholipase A2)
- INPP5K (inositol polyphosphate-5-phosphatase K)
- DPM3 (dolichyl-phosphate mannosyltransferase subunit 3, regulatory)
- MSTO1 (misato mitochondrial distribution and morphology regulator 1)
- POMGNT1 (protein O-linked mannose N-acetylglucosaminyltransferase 1 (beta 1,2-))
- PNPLA2 (patatin like domain 2, triacylglycerol lipase)
- SELENON (selenoprotein N)
- TRPV4 (transient receptor potential cation channel subfamily V member 4)
- TRAPPC11 (trafficking protein particle complex subunit 11)
- PYROXD1 (pyridine nucleotide-disulphide oxidoreductase domain 1)
- POMK (protein O-mannose kinase)
- MYPN (myopalladin)
- ORAI1 (ORAI calcium release-activated calcium modulator 1)
- POMGNT2 (protein O-linked mannose N-acetylglucosaminyltransferase 2 (beta 1,4-))
- ALG2 (ALG2 alpha-1,3/1,6-mannosyltransferase)
- ALG14 (ALG14 UDP-N-acetylglucosaminyltransferase subunit)
- VMA21 (vacuolar ATPase assembly factor VMA21)
- DOK7 (docking protein 7)
- TTN-AS1 (TTN antisense RNA 1)

UMLS: C0234182
